Organism: Caenorhabditis elegans
Source: Gene Ontology annotations
Aspect: biological process
Evidence codes: EXP inferred from experiment; IMP mutant phenotype

Genes annotated directly (3):
- brc-1 (Breast cancer type 1 susceptibility protein homolog;RING-type E3 ubiquitin transferase BRCA1): involved in, EXP PMID:14711411
- brd-1 (BRCA1-associated RING domain protein 1): involved in, EXP PMID:14711411
- wapl-1 (WAPL domain-containing protein;Wings apart-like protein homolog 1): involved in, IMP PMID:26841696

Complexes and other annotated entities (1):
- brc-1/brd-1 E3 ubiquitin ligase complex: involved in, EXP PMID:14711411

GO term: positive regulation of double-strand break repair via homologous recombination
Any process that activates or increases the frequency, rate or extent of double-strand break repair via homologous recombination.
Identifier: GO:1905168
Synonyms: positive regulation of HDR; positive regulation of homologous recombinational repair; positive regulation of homology-directed repair; positive regulation of HRR; positive regulation of Rad51-dependent recombinational repair; positive regulation of Rhp51-dependent recombinational repair
Parent terms: is a regulation of double-strand break repair via homologous recombination; is a positive regulation of DNA recombination; is a positive regulation of double-strand break repair
Regulates: positively regulates double-strand break repair via homologous recombination
